AC thermosensory neuron
Drosophila melanogaster, Alliance of Genome Resources curated wild-type expression

Thermosensory neuron with its soma in the adult brain, anterior to the antennal lobe, that has no dendrites and expresses TrpA1 (Hamada et al., 2008; Shih and Chiang, 2011). It is activated by elevated temperature and is necessary for normal warmth-avoidance behavior (Hamada et al., 2008). It innervates the antennal lobe glomeruli VL2a and VL2p and the subesophageal zone, then projects obliquely towards the ipsilateral posterior superior lateral protocerebrum before branching to give extensive symmetrical arborizations in the superior medial protocerebrum in both hemispheres (Hamada et al., 2008; Shih and Chiang, 2011). It is serotonergic (Shih and Chiang, 2011).

Identifier: FBbt:00007333
Synonyms: AC neuron; ALPN1
Parent terms: is a adult serotonergic neuron; is a adult thermosensory neuron; is a adult CNS neuron; part of adult brain

Genes expressed here (3):
- esg (escargot): (adult stage, in situ reporter) PMID:33740429
- ChAT (Choline acetyltransferase): (adult stage, in situ reporter) PMID:18548007
- TrpA1 (Transient receptor potential cation channel A1): (adult stage, in situ reporter) PMID:33740429; (adult stage, in situ reporter) PMID:23925112; 3 more
